# early phagosome

Organism: Homo sapiens
Source: Harmonizome dataset COMPARTMENTS Text-mining Protein Localization Evidence Scores
Set type: cellular component
Association: protein-cellular component associations from automated text-mining of biomedical literature
Measurement: association by text-mining

A membrane-bounded intracellular vesicle as initially formed upon the ingestion of particulate material by phagocytosis. (Gene Ontology, GO_0032009)

Genes (45):
DEF6, KCTD7, LAMP1, RAB5A, RAB20, SNX33, MYO1B, RAB11FIP1, ELMO1, PTBP2, RAB5C, RAB22A, STAB1, PIK3R1, STX18, EEA1, VAV3, SNX9, MERTK, CTSD, BIN1, IFI30, USF2, MYO1E, VAMP1,
MYO1C, AMPH, PTBP1, NEXN, TAPBP, CD209, PLA2G2A, PKN1, VAMP2, MRC1, ANXA1, PI3, DECR1, TFRC, PAK1, HLA-B, RAC3, F2R, RAC1, FSCN1
